# AEBP1 (AE binding protein 1)

Organism: Homo sapiens
Source: ChEA3 tissue library, all tissues
Content: genes co-expressed with the factor in samples of this tissue

Co-expressed genes (300):
COL16A1, PDGFRB, BGN, MXRA8, PCOLCE, ADGRA2, THBS2, YKT6, EFEMP2, LAMB2, EMILIN1, C1R, COL6A2, MXRA5, LRP1, SSC5D, COL1A1, MRC2, TNS2, COL6A1, FBLN2, TIMP2, NBL1, FMOD, PODN,
RCN3, PRELP, COL5A1, LRRC15, LTBP3, ISLR, ADAMTS2, SCARF2, ARHGEF17, PRRX1, ANGPTL2, COL12A1, ADAM33, COL15A1, COL1A2, CD81, CSPG4, MMP2, FKBP10, MYL9, CD248, IGFBP7, NFIC, C1S, SH3PXD2A,
LTBP2, SERPINH1, MAP3K6, SLIT3, SPARC, FAM20C, EHD2, AQP1, NFATC4, KANK2, PHLDB1, VASN, EVC, FBLN5, C1QTNF5, SLC12A4, TAGLN, LAMA4, CHPF, ELN, HTRA1, SOD3, MRGPRF, NUCB1, ATN1,
LOXL1, VEGFA, SELENON, CNOT12, SORBS3, LTBP4, IGFBP4, COL6A3, NCOR2, TNS1, PLEKHA4, CTHRC1, PARVA, OLFML2B, COL18A1, HSF4, COL3A1, TWIST2, NFIX, GAS6, PRRX2, RRBP1, FSTL1, COMP, ZNF469,
HTRA3, CCDC80, LIMS2, ZCCHC24, MFGE8, KIRREL1, SYDE1, GPC1, SH3PXD2B, PTK7, PLOD3, MYO1C, EPAS1, DDR2, NID1, FBLN1, PKD1, CYTH3, CALD1, NOTCH3, ANTXR1, DBNL, PCDHGC3, MMP14, SMOC2,
CREB3L1, ITGA11, FBN1, SKI, CDH11, LAMB1, LRRC32, CD151, NPIPB3, MYLK, SNX33, JCAD, TNC, TNRC18, BMP1, CTSK, SMTN, COL5A2, FKBP9, CIC, SNED1, COPZ2, LZTS2, ZC3H7B, RHBDF1,
GLIS2, ARFGAP1, TGFB1I1, CEMIP, LAMC1, PLAC9, IGFBP6, PKD1P1, TNXB, ABL1, COL10A1, HEG1, RAB3IL1, MFAP4, TMEM119, CYB5R3, SERPING1, NDST1, CSRP1, DOCK6, B3GNT9, CHPF2, SCARA3, CRTAP, THY1,
PLOD1, CDC42EP1, DENND2B, CAVIN1, LMNA, CYBRD1, MARVELD1, COL4A2, RUSF1, LOXL2, TTYH3, CLEC3B, HDAC7, CLCN7, CPZ, ITGB5, H6PD, FNDC1, SIN3B, MAP4, PIP5K1C, PDLIM7, LENG8, PLXND1, ERF,
NPIPA1, ZSWIM8, PTPN23, SDF4, PPP1R12C, TSPAN9, ECM2, ECM1, IRAG1, LMF2, C1QTNF1, MEGF8, PKD1P6, MICALL2, SLC39A13, INTS1, NUDCD3, RAB11FIP5, SNRNP70, ENG, MEGF6, CTIF, RP11-958N24.1, DVL3, PLXNB2,
ITGBL1, CDC42BPB, INF2, TSPAN4, TAOK2, MTSS2, GAS1, PCDHGA12, SDC3, DKK3, DAB2IP, MYO1D, TRIOBP, PHLDA3, DCHS1, P3H3, TMEM259, SH3RF3, PXDC1, ZBTB47, MIB2, ACTN1, NAGLU, DAPK3, EVA1B,
TSC2, HDLBP, FHIP2B, INPPL1, VEGFB, SOX10, RECK, RP11-1212A22.1, MPRIP, CCN1, RAMP3, PAMR1, RRAS, FN1, UNC5B, BIRC7, GSN, TRIM47, SEC61A1, TPM4, ACKR4, NPIPB5, ATP2B4, OSMR, CLIP2,
SLC38A10, NFE2L1, CABIN1, NUMA1, CENPB, BTBD2, POLM, FAM167B, RAI1, TMEM214, LOX, CPXM2, POFUT2, ZBTB4, TNFRSF11B, ACTN4, PLCG1, PTGIS, PCDHGB2, OBSL1, RPS6KA2, DPT, PXDN, PLXNB3, MAST2
